Phenotype: increased cellular sensitivity to X-ray irradiation induced cell death
Species: Mus musculus
Database: Mouse Genome Informatics, Mammalian Phenotype annotations of single-gene genotypes
Description: increased incidence of cell death following exposure to X-ray irradiation
Identifier: MP:0002879
Synonyms: decreased cellular resistance to X-ray irradiation; increased cellular susceptibility to X-ray irradiation
Parent terms: is a increased cellular sensitivity to ionizing radiation induced cell death

Genes whose perturbation gives this phenotype (5):
- Apex2 (apurinic/apyrimidinic endonuclease 2): Apex2<tm1Yun>/Y PMID:15319281
- Chd2 (chromodomain helicase DNA binding protein 2): Chd2<Gt(RRBO46)Byg>/Chd2<Gt(RRBO46)Byg> PMID:19137022
- Immt (inner membrane protein, mitochondrial): Immt<Gt(AW0256)Wtsi>/Immt<+> PMID:36974636
- Prkdc (protein kinase, DNA activated, catalytic polypeptide): Prkdc<scid>/Prkdc<scid> PMID:15879151
- Spindoc (spindlin interactor and repressor of chromatin binding): Spindoc<em1Mtb>/Spindoc<em1Mtb> PMID:34737271; Spindoc<em2Mtb>/Spindoc<em2Mtb> PMID:34737271
